Organism: Mus musculus
Source: Gene Ontology annotations
Aspect: biological process
Evidence codes: IDA direct assay; IEA electronic annotation; IMP mutant phenotype; ISO sequence orthology; ISS sequence or structural similarity

Genes annotated directly (8):
- Ahr (aryl-hydrocarbon receptor): involved in, ISO
- Fcgr2b (Fc receptor, IgG, low affinity IIb): acts upstream of or within, IMP (occurs in B cell) PMID:12385742
- Fzd5 (frizzled class receptor 5): involved in, IEA; ISO
- Nr1i2 (nuclear receptor subfamily 1, group I, member 2): involved in, IDA (occurs in nucleus; part of intestinal mucosa) PMID:25065623
- Cd14 (CD14 antigen): involved in, IEA; ISO
- Wnt5a (WNT family member 5A): involved in, IDA PMID:16601243
- Cyrib (CYFIP related Rac1 interactor B): involved in, IMP PMID:31285585; ISS; IEA; ISO
- Acod1 (aconitate decarboxylase 1): involved in, IDA PMID:19014335

Further genes annotated to more specific terms (284):
Abca1, Abl1, Adam9, Adamts13, Aicda, Akap8, Akt1, Ankrd1, Arid5a, Ass1, Axl, B2m, Bcl10, Bcr, Bpi, Cactin, Camp, Capn2, Casp1, Casp7, Ccl2, Ccl27a, Ccl28, Ccr5, Cd180,
Cd200, Cd300lb, Cd36, Cd6, Cd68, Cd80, Cd86, Cdc73, Cdk19, Cdk4, Cebpb, Cebpe, Cfh, Chmp5, Cmpk2, Cr2, Ctr9, Ctsg, Cx3cr1, Cxcl10, Cxcl13, Cxcl15, Cxcl16, Cxcl2, Cxcl3,
Cxcl5, Cxcl9, Dab2ip, Defa1, Defa2, Defa3, Defb25, Ednrb, Efnb2, Ephb2, Epsti1, Esr2, Fcgr4, Gata1, Gbp10, Gbp2, Gbp2b, Gbp3, Gbp5, Gbp6, Gch1, Gfi1, Ghsr, Git1, Gsk3a,
Gsk3b, Gstp1, Hadhb, Havcr2, Hmgb1, Hmgb2, Hmgcs2, Hsp90aa1, Ifng, Igtp, Il10, Il12a, Il12b, Il18, Il1a, Il1b, Il1f10, Il36a, Il36b, Il36g, Il36rn, Il6, Irak1, Irak2, Irak3,
Irak4, Irf3, Irf5, Irf8, Irgm1, Irgm2, Jak2, Klrk1, Kmo, Lbp, Lcn2, Ldoc1, Lilrb4a, Litaf, Ly96, Lyn, Malt1, Map2k3, Map2k7, Mapk1, Mapk14, Mapk3, Mapk8, Mef2c, Mir107,
Mir10a, Mir125a, Mir139, Mir140, Mir142, Mir146, Mir146b, Mir147, Mir150, Mir155, Mir15a, Mir16-2, Mir181a-1, Mir181a-2, Mir181b-2, Mir181c, Mir182, Mir184, Mir193a, Mir194-1, Mir194-2, Mir199a-1, Mir199a-2, Mir200c, Mir202,
Mir205, Mir210, Mir217, Mir223, Mir224, Mir23b, Mir24-1, Mir24-2, Mir26a-1, Mir26a-2, Mir26b, Mir27a, Mir293, Mir29a, Mir29b-1, Mir29b-2, Mir30b, Mir30c-1, Mir30c-2, Mir30d, Mir323, Mir342, Mir345, Mir350, Mir381,
Mir383, Mir409, Mir425, Mir431, Mir433, Mir467d, Mir484, Mir486, Mir494, Mir500, Mir501, Mir511, Mir598, Mir672, Mir7-1, Mir7-2, Mir7b, Mir98, Mirlet7a-2, Mirlet7g, Mmp8, Mrc1, Mtdh, Myd88, Nfkb1,
Nfkbia, Nfkbib, Nfkbil1, Nfkbiz, Nlrp3, Nod2, Nos2, Nos3, Nr1d1, Nr1h3, Nr1h4, Nr2c2, Nucleolin, Nuggc, Ogt, Oprk1, Pabpn1, Paf1, Pdcd4, Pde2a, Pde4b, Pde4d, Pf4, Plaa, Plcg2,
Plscr1, Plscr2, Plscr3, Plscr4, Ppard, Ppm1e, Prkce, Prpf8, Ptafr, Ptpn22, Pxn, Pycard, Raet1a, Raet1b, Raet1c, Rara, Rela, Rhoa, Ripk2, Sbno2, Scarb1, Selenos, Serpine1, Sgms1, Shpk,
Slc12a2, Slc7a5, Spi1, Spon2, Stap1, Star, Stat1, Tbxa2r, Ticam1, Ticam2, Tifab, Tirap, Tlr1, Tlr2, Tlr4, Tlr6, Tlr9, Tnf, Tnfaip3, Tnfrsf1a, Tnfrsf1b, Tnfsf4, Tnip1, Tnip2, Tnip3,
Traf6, Trem2, Trim41, Tspo, Upf1, Vim, Xbp1, Zc3h12a, Zfp36

GO term: cellular response to molecule of bacterial origin
Any process that results in a change in state or activity of a cell (in terms of movement, secretion, enzyme production, gene expression, etc.) as a result of a stimulus by molecules of bacterial origin such as peptides derived from bacterial flagellin.
Identifier: GO:0071219
Synonyms: cellular response to bacteria associated molecule; cellular response to bacterial associated molecule; cellular response to bacterium associated molecule
Parent terms: is a response to molecule of bacterial origin; is a cellular response to biotic stimulus
Child terms with annotated genes: cellular response to bacterial lipoprotein (6); cellular response to lipopolysaccharide (284); cellular response to lipoteichoic acid (10); cellular response to peptidoglycan (9)
